scimitar syndrome
Mus musculus, Rat Genome Database disease ontology annotations

A congenital heart disease that is characterized by partial or entire anomalous curved venous drainage of the right lung to the inferior vena cava, association with variable right lung and pulmonary artery hypoplasia, dextraposition of the heart and an anomalous systemic blood supply to the ipsilateral lung.

Identifier: DOID:4297
Synonyms: anomalous pulmonary venous return; APVR; congenital venolobar syndrome; Halasz syndrome; hypogenetic lung syndrome; mirror-image lung syndrome
Parent terms: is a congenital heart disease; is a vascular disease; is a syndrome; is a lung disease; is a Vascular Malformations; is a Respiratory System Abnormalities
Evidence codes: IAGP association of genotype and phenotype; ISO sequence orthology

Genes annotated directly (7):
- Smad2 (SMAD family member 2): ISO from ClinVar
- Gart (phosphoribosylglycinamide formyltransferase): ISO from ClinVar PMID:32641753
- Pik3c2g (phosphatidylinositol-4-phosphate 3-kinase catalytic subunit type 2 gamma): ISO from ClinVar PMID:32641753
- Myrf (myelin regulatory factor): ISO from ClinVar PMID:25741868
- Ankrd1 (ankyrin repeat domain 1): ISO from ClinVar PMID:24033266
- Pdgfra (platelet derived growth factor receptor, alpha polypeptide): IAGP from MouseDO
- Ift88 (intraflagellar transport 88): IAGP from MouseDO
